spindle midzone
Dictyostelium discoideum, Gene Ontology annotations

The area in the center of the spindle where the spindle microtubules from opposite poles overlap.

Identifier: GO:0051233
Synonyms: central spindle; spindle equator
Parent terms: is a cellular anatomical structure; part of spindle
Child terms with annotated genes: mitotic spindle midzone (4)
Aspect: cellular component
Evidence codes: IBA biological aspect of ancestor; IDA direct assay

Genes annotated directly (5):
- eb1 (microtubule-associated protein EB1): is active in, IBA
- icpA (inner centromere protein, ARK binding region family protein): colocalizes with, IDA PMID:16339076
- myoD (class I myosin): located in, IDA PMID:21712373
- DDB_G0287165 (AAA ATPase domain-containing protein): located in, IDA (exists during mitotic telophase) PMID:35298348
- aurK (Aurora family protein kinase): is active in, IBA | located in, IDA PMID:18326585; IDA (part of mitotic anaphase) PMID:39329697

Further genes annotated to more specific terms (4):
- kif10 (kinesin family member 10)
- DDB_G0280249 (hypothetical protein)
- DDB_G0284219 (hypothetical protein)
- ctxA (actin binding protein)
